Unusual infectious osteomyelitis
Homo sapiens, Human Phenotype Ontology gene annotations

Increased susceptibility to osteomyelitis of infectious aetiology, as manifested by recurrent or severe bone infection, multifocal osteomyelitis, or osteomyelitis caused by an atypical or opportunistic organism.

Identifier: HP:5210278
Parent terms: is a Osteomyelitis; is a Unusual musculoskeletal infection

Genes with this phenotype in their diseases (1):
- IKBKG (inhibitor of nuclear factor kappa B kinase regulatory subunit gamma): ectodermal dysplasia and immunodeficiency 1 (OMIM:300291, 1/1)
